# neutral amino acid transport

Organism: Danio rerio
Source: Gene Ontology annotations
Aspect: biological process
Evidence codes: IBA biological aspect of ancestor; IEA electronic annotation; ISS sequence or structural similarity

The directed movement of neutral amino acids, amino acids with no net charge, into, out of or within a cell, or between cells, by means of some agent such as a transporter or pore.

Genes annotated directly (10):
- slc15a1b (solute carrier family 15 member 1b): involved in, IEA
- slc1a2b (solute carrier family 1 member 2b): involved in, IEA
- slc1a6 (solute carrier family 1 member 6): involved in, IEA
- slc38a2 (solute carrier family 38 member 2): involved in, ISS
- slc43a1a (solute carrier family 43 member 1a): involved in, IBA
- slc6a19a.2 (solute carrier family 6 member 19a, tandem duplicate 2): involved in, IBA
- slc7a5 (solute carrier family 7 member 5): involved in, IBA; IEA
- slc7a6 (solute carrier family 7 member 6): involved in, ISS
- slc7a8a (solute carrier family 7 member 8a): involved in, IBA; IEA
- slc7a8b (solute carrier family 7 member 8b): involved in, IBA; IEA

Further genes annotated to more specific terms (17):
slc38a9, slc6a15, slc3a2a, slc7a10a, si:dkey-126h10.1, slc25a38b, slc25a38a, slc6a14, slc38a6, slc6a17, si:ch211-283g2.1, si:dkey-202g17.3, slc38a5a, mfsd12a, slc7a11, slc7a10b, slc38a7

Identifier: GO:0015804
Parent terms: is a amino acid transport
Child terms with annotated genes: beta-alanine transport (1); asparagine transport (3); L-glutamine transport (5); L-cystine transport (2); glycine transport (8); L-leucine transport (5); proline transport (2); alanine transport (7); serine transport (4); L-cysteine transport (1)
